# Deschlorodiazepam

Organism: Homo sapiens
Source: Probes & Drugs

Targets (18):
- GABRA2 (gamma-aminobutyric acid type A receptor subunit alpha2): biochemical pActivity 6.86
- GABRA5 (gamma-aminobutyric acid type A receptor subunit alpha5): biochemical pActivity 7.02
- GABRG2 (gamma-aminobutyric acid type A receptor subunit gamma2): biochemical pActivity 6.86
- GABRB3 (gamma-aminobutyric acid type A receptor subunit beta3): biochemical pActivity 6.86
- GABRE (gamma-aminobutyric acid type A receptor subunit epsilon): biochemical pActivity 7.19
- GABRG3 (gamma-aminobutyric acid type A receptor subunit gamma3): biochemical pActivity 7.19
- GABRB2 (gamma-aminobutyric acid type A receptor subunit beta2): biochemical pActivity 6.86
- GABRA4 (gamma-aminobutyric acid type A receptor subunit alpha4): biochemical pActivity 7.19
- GABRD (gamma-aminobutyric acid type A receptor subunit delta): biochemical pActivity 7.19
- CCKAR (cholecystokinin A receptor): biochemical pActivity 4.61
- GABRA6 (gamma-aminobutyric acid type A receptor subunit alpha6): biochemical pActivity 7.19
- GABRG1 (gamma-aminobutyric acid type A receptor subunit gamma1): biochemical pActivity 7.19
- GABRB1 (gamma-aminobutyric acid type A receptor subunit beta1): biochemical pActivity 7.19
- GABRP (gamma-aminobutyric acid type A receptor subunit pi): biochemical pActivity 7.19
- GABRA3 (gamma-aminobutyric acid type A receptor subunit alpha3): biochemical pActivity 7.19
- GABRQ (gamma-aminobutyric acid type A receptor subunit theta): biochemical pActivity 7.19
- CCKBR (cholecystokinin B receptor): biochemical pActivity 4.03
- GABRA1 (gamma-aminobutyric acid type A receptor subunit alpha1): biochemical pActivity 7.09
